smooth muscle cell migration
Gallus gallus, Gene Ontology annotations

The orderly movement of a smooth muscle cell from one site to another, often during the development of a multicellular organism.

Identifier: GO:0014909
Parent terms: is a muscle cell migration
Child terms with annotated genes: smooth muscle cell chemotaxis (2)
Aspect: biological process
Evidence codes: IBA biological aspect of ancestor; IEA electronic annotation

Genes annotated directly (4):
- AAMP (angio associated migratory cell protein): involved in, IBA; IEA
- ITGB3 (integrin subunit beta 3): involved in, IEA
- CCN3 (cellular communication network factor 3): involved in, IEA
- PLAT (plasminogen activator, tissue type): involved in, IBA

Further genes annotated to more specific terms (2):
PARVA, PDGFRB
